Insulin receptor recycling
Homo sapiens, Harmonizome dataset Reactome Pathways 2024

The process that results in the return of an insulin receptor to an active state at the plasma membrane. An active state is when the receptor is ready to receive an insulin signal. Internalized insulin receptors can be recycled to the plasma membrane or sorted to lysosomes for protein degradation. (Gene Ontology, GO_0038020)

Link: https://reactome.org/PathwayBrowser/#/R-HSA-77387
Set type: pathway
Association: protein-pathway associations from curated pathways
Measurement: association by literature curation

Genes (29):
ATP6V0A4, ATP6V1G3, ATP6V1B1, CTSD, ATP6V1E2, ATP6V1H, IDE, PTPRF, ATP6V1G1, TCIRG1, INSR, PTPN1, ATP6V1C1, ATP6V0E1, ATP6V0B, ATP6V0C, ATP6V0D2, ATP6V1G2, ATP6V0A2, ATP6V1C2, ATP6V1A, ATP6V1D, ATP6V1E1, ATP6V0A1, INS,
ATP6V0E2, ATP6V1F, ATP6V1B2, ATP6AP1
